GO term: galactitol catabolic process
Species: Escherichia coli K-12
Database: Gene Ontology annotations
Description: The chemical reactions and pathways resulting in the breakdown of galactitol, the hexitol derived by the reduction of the aldehyde group of either D- or L-galactose.
Identifier: GO:0019404
Synonyms: galactitol breakdown; galactitol catabolism; galactitol degradation
Parent terms: is a galactitol metabolic process; is a hexitol catabolic process
Aspect: biological process
Evidence codes: EXP inferred from experiment; IBA biological aspect of ancestor; IEA electronic annotation; IMP mutant phenotype

Genes annotated directly (2):
- gatD (galactitol-1-phosphate 5-dehydrogenase): acts upstream of or within, IMP PMID:325390 | involved in, IBA
- gatY (tagatose-1,6-bisphosphate aldolase 2): acts upstream of or within, EXP PMID:11976750 | involved in, IEA
